Organism: Sus scrofa
Source: Gene Ontology annotations
Aspect: biological process
Evidence codes: IBA biological aspect of ancestor; IEA electronic annotation; ISS sequence or structural similarity

Genes annotated directly (1):
- TNP1 (transition protein 1): involved in, ISS; IBA; IEA

GO term: spermatid nucleus elongation
The change in shape of the spermatid nucleus from a spherical structure to an elongated organelle, during the latter part of spermatid differentiation.
Identifier: GO:0007290
Synonyms: spermatid nuclear elongation
Parent terms: is a nucleus organization; part of spermatid nucleus differentiation
